Organism: Mus musculus
Source: Mouse Genome Informatics, Mammalian Phenotype annotations of single-gene genotypes

Genes whose perturbation gives this phenotype (1):
- Pds5b (PDS5 cohesin associated factor B): Pds5b<tm1Jmi>/Pds5b<tm1Jmi> PMID:17652350

Further genes annotated to more specific terms (3):
Edn1, Ednra, Msx1

Phenotype: abnormal chin morphology
any structural anomaly of the inferior portion of the face lying inferior to the lower lip and including the central prominence of the lower jaw
Identifier: MP:0030243
Synonyms: abnormal mental region morphology
Parent terms: is a abnormal mandible morphology
Child terms with annotated genes: cleft chin (3); short chin (1)
